sle
Homo sapiens, Harmonizome dataset GeneRIF Biological Term Annotations

A chronic, relapsing, inflammatory, and often febrile multisystemic disorder of connective tissue, characterized principally by involvement of the skin, joints, kidneys, and serosal membranes. It is of unknown etiology, but is thought to represent a failure of the regulatory mechanisms of the autoimmune system. The disease is marked by a wide range of system dysfunctions, an elevated erythrocyte sedimentation rate, and the formation of LE cells in the blood or bone marrow. (Experimental Factor Ontology, EFO_0002690)

Set type: biological term
Association: gene-biological term associations from literature-supported statements describing functions of genes
Measurement: association by literature curation

Genes (305):
ABCB1, ACE, ACP1, ADAR, ADIPOQ, AGER, AIM2, AKT1, ANXA1, ANXA5, APOH, APOL1, ARID3A, ATG5, B2M, BANK1, BLK, BLTP3A, BTLA, C1QC, C3, C4A, C4B, CALCA, CAMP,
CASP3, CAT, CBLB, CCL14, CCL17, CCL2, CCL3L1, CCL5, CCR2, CCR5, CCR7, CD19, CD1D, CD22, CD226, CD24, CD244, CD247, CD27, CD274, CD40, CD40LG, CD44, CD46, CD55,
CD59, CD70, CD72, CDH5, CFH, CIITA, CISH, CLEC4C, CNBP, CR1, CR2, CREM, CRLS1, CRP, CTLA4, CXCL12, CXCL13, CXCL8, CXCR3, CXCR4, CXCR5, CYBA, CYP1A1, DEFA3, DNASE1,
DNMT1, DUSP1, EDN1, EGR2, EIF2AK3, ELK1, ERN1, ESR1, ESR2, ETS1, EZR, F2, FADD, FAM167A, FAS, FCER1G, FCGR1A, FCGR2A, FCGR2B, FCGR3A, FCGR3B, FCN3, FLT1, FOS, FOXO1,
FOXP3, FUT7, FYB1, FYN, GAS6, GHRL, GSTM1, H2BC21, HGF, HLA-C, HLA-DRB1, HLA-DRB3, HLA-DRB5, HLA-DRB6, HLA-G, HMGB1, HNRNPA2B1, HNRNPDL, HSPA4, HSPA5, HTR1A, ICAM1, ICOS, IFIH1, IFIT2,
IFNA1, IFNA2, IFNA5, IFNG, IFNGR1, IFNGR2, IKBKE, IKZF1, IKZF3, IL10, IL10RA, IL10RB, IL12A, IL12B, IL13, IL17A, IL17F, IL18, IL18BP, IL1A, IL1R1, IL1R2, IL1RN, IL2, IL21,
IL22, IL23A, IL23R, IL2RA, IL37, IL4, IL6, INS, IRF3, IRF5, IRF7, IRF8, ITGAM, KDR, KIAA0319L, KIR2DL2, KIR2DS1, KLRC1, KLRD1, LAIR1, LAMC1, LCE3B, LCE3C, LCN2, LDLR,
LEP, LGALS3, LIG4, LMAN1, LPA, LTA, MAPK1, MBD2, MBD4, MBL2, MEFV, MERTK, MFGE8, MICA, MIF, MIR146A, MIR155, MIR21, MIR516A1, MIR516A2, MIR525, MIR629, MMP9, MSN, MTHFR,
MUC16, NAT2, NCF2, NCR2, NEWENTRY, NFATC2, NOS2, NOS3, NPPB, NRP1, OAS1, OASL, P2RX7, PCNA, PDCD1, PDCD1LG2, PDCD4, PLAUR, PLCB2, PON1, PON2, PPARG, PPP2CA, PPP2R2B, PRDM1,
PRF1, PRL, PRLR, PROS1, PTGS2, PTK2, PTPN22, RABGAP1L, RAD52, RAG1, RAG2, RDX, RIPK1, RPLP0, S100A8, S100A9, SELE, SEMA3A, SEPTIN2, SERPINE1, SIGLEC1, SLAMF6, SLAMF7, SLC6A4, SLEB3,
SOCS1, SOCS2, SOCS3, SOD2, SPN, SPP1, SRSF1, SSB, STAT1, STAT4, STAT6, STK17A, SYK, TAP1, TAP2, TBK1, TBX21, TGFB1, THBD, TIMP1, TLR3, TLR4, TLR7, TLR8, TLR9,
TNF, TNFAIP3, TNFRSF13B, TNFRSF17, TNFRSF1A, TNFRSF1B, TNFRSF4, TNFSF10, TNFSF12, TNFSF13, TNFSF13B, TNFSF18, TNFSF4, TNIP1, TP53, TRADD, TRAF1, TRAF2, TRAF3IP2, TREX1, TRIM21, TYK2, VCAM1, VDR, VEGFA,
VKORC1, XRCC1, XRCC3, XRCC4, ZNF423
